medial-nasal process epithelium
Mus musculus, Alliance of Genome Resources curated wild-type expression

Identifier: EMAPA:17611
Parent terms: is a nasal process epithelium; part of medial-nasal process
Aspect: anatomical structure

Genes expressed here (2):
- Erbb4 (erb-b2 receptor tyrosine kinase 4): (TS20, immunohistochemistry) PMID:9563567
- Ube3b (ubiquitin protein ligase E3B): (TS20, RNA in situ) PMID:23200864
